Gene list: protein tyrosine kinase activity (GO:0004713)
Species: Caenorhabditis elegans
Database: WormEnrichr library GO Molecular Function AutoRIF
Set type: genes linked to the term through PubMed papers that mention both

Genes (64):
vab-1, pdk-1, cic-1, apr-1, cdk-8, mom-5, age-1, gap-1, epg-6, lin-1, daf-2, mpk-1, daf-16, acn-1, cwn-1, let-60, rict-1, ida-1, akt-2, akt-1, lin-35, cam-1, gcn-2, sir-2.1, lin-18,
atf-7, nsy-1, chw-1, vang-1, mtm-3, sur-2, swsn-4, hal-3, lin-17, cwn-2, zig-10, sem-5, fzr-1, let-23, gap-2, dpy-22, sqrd-1, lin-3, wrm-1, hif-1, gap-3, pmk-1, skn-1, hsf-1, sek-1,
egl-20, pop-1, frk-1, atg-18, tln-1, epg-5, src-2, atg-2, ptp-3, pek-1, let-19, nhr-6, acy-3, egl-5
